generalized epilepsy with febrile seizures plus 9
Rattus norvegicus, Alliance of Genome Resources disease annotations

A generalized epilepsy with febrile seizures plus that has material basis in heterozygous mutation in STX1B on chromosome 16p11.2.

Identifier: DOID:0111301
Synonyms: GEFS+9; GEFS+, type 9; GEFSP9; generalised epilepsy with febrile seizures plus 9; generalised epilepsy with febrile seizures plus type 9; generalized epilepsy with febrile seizures plus, type 9
Parent terms: is a generalized epilepsy with febrile seizures plus
Evidence codes: IEA electronic annotation

Associated genes (1):
- Stx1b (syntaxin 1B): implicated via orthology, IEA based on STX1B (Hsa)
